# Abnormal Intestinal Transit Time MP:0006001

Organism: Mus musculus
Source: Enrichr library MGI Mammalian Phenotype Level 4 2024
Set type: genes associated with a phenotype
Resource: http://www.informatics.jax.org/

Genes (14):
Irag1 Ffar3 Actg2 Slc6a4 Gfra2 Prkg1 Chd8 Smtn Oprm1 Hmox2 Gucy1b1 Drd2 Mir10b Slc12a2
